Gene set: NCIH209
Species: Homo sapiens
Database: Harmonizome dataset CCLE Cell Line Gene CNV Profiles
Description: Small cell lung cancer cell line. (BRENDA Tissue and Enzyme Source Ontology, BTO_0003020)
Set type: cell line
Association: gene-cell line associations by copy number variation of gene across cell lines
Measurement: copy number variation by microarray

High copy number (995):
SLC35A5, SLC9C1, CCDC80, BTLA, ATG3, LINC00965, USP14, THOC1, SLC12A2-DT, ROCK1P1, COLEC12, CETN1, GTPBP8, RMP64, CFAP44-AS1, MIR4446, SPICE1, CFAP44, SIDT1, TDRP, CD200R1L, CD200R1, SLC22A23, LOC286083, CIP2A,
NECTIN3-AS1, NECTIN3, ZBED2, CD96, TAGLN3, PLCXD2, PHLDB2, MIR567, C3orf52, GCSAM, TMPRSS7, ABHD10, MIR596, CLN8, KBTBD11, SERINC2, LINC01226, LDC1P, ZNF596, CD200, ADCYAP1, TYMS, CLUL1, TYMSOS, YES1,
HHLA2, MYH15, MATN1-AS1, MATN1, ENOSF1, MIR4420, LAPTM5, USF3, NAA50, MAP7D1, TRAPPC3, LOC100287015, ANGPT2, FBXO25, BOC, STK40, LSM10, MNMIP1, EVA1B, THRAP3, RPL23AP53, ERICH1, USP17L3, RETNLB, TRAT1,
DZIP3, LOC157273, USP17L8, NKAIN1, FABP3, COL16A1, PEF1, MIR4254, KHDRBS1, ADGRB2, BSDC1, TSSK3, FAM229A, MARCKSL1, KPNA6, TMEM39B, LCK, HDAC1, TXLNA, DCDC2B, TMEM234, IQCC, MTMR9LP, FAM167B, CCDC28B,
EIF3I, PTP4A2, MCPH1, DLGAP2, LINC00636, ZDHHC23, DRD3, CCDC191, QTRT2, ZNF80, GRAMD1C, C8orf48, SLC6A9, CSMD2-AS1, HMGB4, SDC3, TRIM62, MIR3605, ZNF362, AK2, NHSL3, AZIN2, YARS1, TMEM54, HPCA,
ZBTB8B, TSLIG1, SYNC, FNDC5, S100PBP, RBBP4, ZBTB8A, PHC2, ZSCAN20, MIR1243, MIR383, ATP6V1A, GJA4, GJB3, GJB5, GJB4, NEUROG2, MIR302A, MIR367, MIR302D, MIR302C, MIR302B, ZGRF1, LARP7, TEKT2,
ADPRS, COL8A2, DEFA4, DEFA6, DEFA5, TINAGL1, LINC01205, DPPA4, FAM241A, MIR4660, PPP1R3B, ERI1, LOC340357, CSF3R, MIR124-1, MIR124-1HG, MIR597, MIR568, TIGIT, MIR3926-2, MIR3926-1, LONRF1, GUCA1C, TNKS, OSCP1,
MRPS15, HCRTR1, DEFB1, MIR4659B, MIR4659A, GS1-24F4.2, XKR5, C1orf216, AGO3, CLSPN, AGO1, NCDN, TFAP2E, PSMB2, AGO4, KIAA0319L, SNRNP40, ZCCHC17, RNF19B, AGPAT5, SPOCD1, IFT57, CD47, ZBTB20-AS1, DLC1,
SNORD103A, SNORD103B, SNORD103C, VCX3A, PRAG1, MIR4770, SFPQ, C1orf94, ZMYM1, LOC729732, ANK2, DLGAP3, SMIM12, ZMYM6, LOC653160, TMEM35B, AP1AR, TIFA, ALPK1, DEFB134, SLC35G5, MIR598, MIR1322, MTMR9, BLK,
PRSS55, GATA4, NEIL2, DEFB135, CTSB, DEFB136, CLDN23, FDFT1, LINC00488, C3orf85, DPPA2, C8orf74, PINX1, RP1L1, MFHAS1, FAM86B3P, ARSL, ZMYM4, ATP11A, FOXJ3, GUCA2A, GUCA2B, SOX7, PUM1, MIR924HG,
PUDP, MIR4255, CSMD2, FAM66E, TDH, MYH9, LINC00208, MYOM2, LOC389906, PRKX, ARSH, ARSD, TRIM64, MIR4464, BACH2, FAM66B, FAM167A-AS1, FAM167A, FAM86B2, NLGN4X, CFAP206, AKIRIN2, ORC3, GJA10, SPACA1,
LYRM2, MIR5581, MEAF6, ZC3H12A, LITATS1, GRIK3, RSPO1, GNL2, DNALI1, MDN1, DLG1, ZNF705B, USP17L4, SLC35A1, RARS2, MXRA5, LINC01546, ARSF, CASP8AP2, SRSF12, PM20D2, PNRC1, GABRR1, LINC01590, C6orf163,
SMIM8, RRAGD, UBE2J1, MSRA, SNIP1, ANKS1B, CDCA8, AIRIM, MORC1, GYG2, ANKRD6, MAP3K7, HTR1E, CGA, ZNF292, SNORD50B, SNHG5, SNORD50A, RNGTT, SYNCRIP, SF3A3, ODF4, GJB7, GABRR2, CEP162,
RIPPLY2, MRAP2, TBX18, PRSS35, TENT5A, MTF1, EPHA10, MIR3659, YRDC, LINC01343, MANEAL, C1orf122, UTP11, FHL3, POU3F1, INPP5B, SNX14, ARHGEF10, IRAK1BP1, HMGN3-AS1, ELOVL4, TTK, CYB5R4, RWDD2A, PGM3,
DOP1A, ME1, NT5E, SNAP91, UBE3D, CNR1, LCA5, SH3BGRL2, IBTK, PHIP, HMGN3, DMRTA2, LINC00102, CD99, CD99P1, XG, CDKN2C, TPBG, AKAP17A, ASMT, DHRSX, ZBED1, MIR30C1, MIR30E, LINC01621,
NFYC-AS1, TRMT9B, IL3RA, ASMTL-AS1, SLC25A6, MIR3690, CRLF2, CSF2RA, RRAGC, MYCBP, BCKDHB, ELAVL4, ZNF705G, CDK5R2, MIR3132, CHPF, ASIC4, MIR4268, BAK1, LINC00336, GGNBP1, ZBTB9, MIR5004, CUTA, PHF1,
MIR5702, SYNGAP1, WNT6, WNT10A, KCNQ4, SPEG, DES, GMPPA, LEMD2, MLN, CITED4, RIMS3, ABCB6, IP6K3, NFYC, SLC16A14, SP140, RABEPK, PPP6C, ASMTL, P2RY8, SCAI, LINC01016, MACF1, MIR4439,
AKIRIN1, GJA9, GJA9-MYCBP, NDUFS5, H3P6, LOC100294145, MIR3131, CRYBA2, FEV, CFAP65, LOC100129175, MIR375, IHH, LINC00608, TMEM198, ATG9A, SLC4A3, KIFC1, CYP27A1, PRKAG3, DNPEP, NYAP2, BEND5, RHBDD1, LOC646736,
HLA-DOA, HLA-DPA1, HLA-DPB1, HLA-DPB2, USP17L1, COL4A4, UQCC2, NHEJ1, SLC23A3, RETREG2, ZFAND2B, CNPPD1, HLA-DMA, BRD2, HLA-DMB, SP110, USP40, KCNE4, RESP18, RHBDL2, SCARNA5, SCARNA6, ATG16L1, NPPC, COPS7B,
PDE6D, MIR1471, PTMA, SP100, LINC00470, FAF1, DNER, MIR153-1, STK16, PTPRN, GLB1L, DNAJB2, ANKZF1, TUBA4A, TUBA4B, OBSL1, ZBTB22, PFDN6, RPS18, B3GALT4, DAXX, WDR46, TAPBP, RGL2, STK11IP,
INHA, TTLL4, STK36, RNF25, HJURP, MSL3B, ZNF142, BCS1L, PLCD4, UGT1A1, LOC100286922, MIR5703, IRS1, ARMC9, B3GNT7, MIR4777, SCG2, WDFY1, SERPINE2, AP1S3, MRPL44, FAM124B, SAG, DGKD, ARL4C,
ZNF684, RXRB, COL11A2, MIR219A1, RING1, HSD17B8, HCG25, SLC39A7, VPS52, HLA-DQA2, HLA-DQB2, TRIP12, METTL4, NDC80, MFF, TAP2, PSMB8-AS1, PSMB8, TAP1, PSMB9, ITPR3, SPP2, PID1, MIR5001, EIF4E2,
FAM86B1, NEU2, LOC151475, CAB39, INPP5D, NGEF, SNORC, PSMD1, HTR2B, C2orf72, CBX3P2, LOC151484, GPR55, SPATA3-AS1, SPATA3, LINC00471, NUCLEOLIN, SNORA75, NMUR1, SNORD20, SNORD82, SLC19A4P, CCL20, CUL3, NAT2,
FBXO36, NAT1, AGFG1, ITM2C, DNAJB3P, LOC100128993, UGT1A3, LOC285847, CLPSL2, ARMC12, MIR5690, LHFPL5, SPHKAP, ETV7, EMILIN2, TEX44, LOC100506990, LPIN2, LOC727896, HLA-DOB, TIGD1, PABPC4, PPIEL, SNORA55, COL4A3,
SGPP2, SLC19A3, RBM34, B4GALT2, CCDC24, DPH2, IPO13, ATP6V0B, ARTN, DEFB4B, UGT1A6, UGT1A7, UGT1A5, UGT1A4, UGT1A9, UGT1A10, SRPK1, EXO5, SLC26A8, BRPF3, SLC66A2, TXNL4A, HSBP1L1, PXT1, KCTD20,
PNPLA1, MAPK13, MAPK14, HTR1B, PPCS, KCNG2, ECEL1, ALPI, CHRNG, CHRND, PRSS56, FARSB, RPL10A, FANCE, EPHA4, BMP8A, FAM90A2P, CHD7, UGT1A8, FGF20, ASAH1, MED8, HYI, SZT2, VPS37A,
MTMR7, C1orf210, ACSL3, SMAP2, ZFP69B, BNIP5, ZFP69, TRPM8, MICU3, STK38, CTDP1, MOGAT1, EFHD1, RBFA, ZMYND12, MYOM1, TULP1, DEF6, TCP11, TEAD3, PTPRF, KDM4A, KDM4A-AS1, DAW1, PPIH,
CCDC30, YBX1, ZNF691, LOC100129924, C1orf50, P3H1, CLDN19, ERMAP, SVBP, SLC2A1-DT, PPARD, TUSC3, CNOT7, ZDHHC2, TMEM125, ABT1, AGBL4, TAF11, SNRPC, MIR3925, SRSF3, HPCAL4, HEYL, NT5C1A, PCM1,
ZNF705D, LOC392196, SALL3, RIMKLA, ZNF76, MYL12B, MYL12A, SMCHD1, HMGN4, CPA6, CDC20, ELOVL1, LINC00908, SCUBE3, CCDC140, LOC100131655, COL12A1, SLC2A1, ZMPSTE24, TMCO2, SH3BP4, BTN3A1, BTN3A2, BTN2A2, CFAP144,
EBNA1BP2, MIR1275, HFE, H2AC4, H2BC4, H2AC6, NFATC1, H4C3, H1-6, H3C2, TRIM38, H4C2, H1-1, CFAP57, MSR1, H3C3, H2BC3, ATP9B, SPDEF, ZNF322, OR51A2, GRM4, ILRUN, H1-2, PPT1,
CDKN1A, ZNF516, COL9A2, HLA-DQA1, H3C1, H4C1, DLGAP1-AS1, TGIF1, FGL1, LOC339298, HCG11, BTN1A1, LOC285819, KCNJ13, PSD3, MPL, TIE1, CBLN2, BTN2A1, BTN2A3P, ST3GAL3, PAX3, ANKS1A, PARD6G-AS1, PACSIN1,
H3C8, H2BC10, GALR1, H4C8, SLC7A2, RPS10, ADAM3A, H4C6, H4C7, H3C7, H2BC9, H3C6, H2AC8, H2BC8, H1-3, PARD6G, SMIM29, HMGA1, BLTP3A, RLF, RAB44, OXCT2, PPIE, TSHZ1, PTGR3,
ADNP2, H1-4, H2BC5, USP17L7, BMP8B, DEFB109A, USP17L2, FAM66D, H2AC2P, GIGYF2, H2BC1, H2AC1, SLC17A4, SLC17A1, SLC17A2, ZNF236, LOC400655, FBXO15, TIMM21, C18orf63, GALM, CD226, RBM33, H2BC6, H4C4,
H4C5, H2BC7, H2AC7, H3C4, RPS10-NUDT3, NUDT3, LOC100505817, BTN3A3, ALPG, SMIM21, DIS3L2, CAP1, PPIL1, C6orf89, COX7A2, LOC100506804, CDC50A, PI16, CPNE5, DEFB130A, LOC100133267, TRIT1, MTUS1, SLC17A3, ZNF407-AS1,
CNDP1, RTTN, CNDP2, CSMD1, MBP, ZNF407, MYLIP, MIR4639, MYO6, GMNN, FKBP5, CYB5A, C6orf62, PDGFRL, MTCH1, SENP6, LOC100505776, EXD3, ECEL1P2, MFSD2A, SOCS6, DIPK1C, CLPS, SCGN, TBC1D22B,
NETO1, MYCL, CCDC167, CMTR1, STMND1, FGD2, RIPOR2, MIR5583-2, MIR5583-1, KAAG1, TDP2, MRS2, LOC649352, DOK6, MIR548I3, GMPR, DLGAP1, FILIP1, HCG23, BTNL2, PIM1, DTNBP1, RNF8, HLA-DRA, MIR4462,
TBC1D7, LOC100130357, SNORA14B, IMPG1, KIAA0319, ACOT13, ALDH5A1, COL9A1, GPLD1, LMBRD1, SGCZ, HCG9, CARMIL1, ATXN1, CLPSL1, CD83, MCUR1, RANBP9, NOL7, MDGA1, ENPP4, TDRD6, PLA2G7, SLC25A27, TMEM217,
GFOD1, TOMM20, GLO1, SLC35B3, MIR586, TRIM15, TRIM40, TRIM10, MIR4642, TRIM26, HLA-L, NRN1, COL19A1, CMAHP, KCNQ5-AS1, RNF182, F13A1, PHACTR1, HULC, SIRT5, TRIM31, RBM24, BTBD9, TSBP1, ANKRD66,
HIVEP1, RUNX2, HLA-C, TFAP2B, ENPP5, CYP39A1, LOC100506207, RNF39, PPP1R11, POLR1H, HCG17, HCG18, RIMS1, HLA-J, TFAP2D, FAM135A, OR10C1, SDHAF4, POLR1HASP, MAS1L, OR2H1, SPATS1, SSR1, SNRNP48, DSP,
CRISP3, PGK2, CRISP2, OR12D2, OR11A1, EDN1, RHAG, OR12D3, RCAN2, OGFRL1, MRPL14, SLC29A1, LINC03040, DRC5, HSP90AB1, NFKBIE, TMEM151B, SLC35B2, MIR4647, NRSN1

Low copy number (1670):
POLR3G, MIR2277, HDAC2, MARCKS, RASGEF1B, LYSMD3, MCTP1, SLF1, NUP88, MROCKI, GRIP2, ADGRV1, ARRDC3-AS1, NR2F1, FAM81B, ARRDC3, LINC02880, TAL1, PAX7, MBLAC2, CETN3, SLX4, NR2F1-AS1, MIR3660, SKINT1L,
POU5F2, ARB2A, FOXE3, FOXD2-AS1, FOXD2, CMPK1, MIR570, CFHR3, CCDC186, ORC1, PRPF38A, CC2D1B, BTF3L4, KTI12, TUT4, ZFYVE9, ECHDC2, GPX7, SHISAL2A, TXNDC12, ZYG11A, COA7, MIR761, RAB3B, MAGOH,
CZIB, CPT2, CLCNKA, HSPB7, NUDT16, SNORA58, LOC339874, NUDT16L2P, ATRX, DHX33, DNASE1, TRAP1, DYSF, CFHR1, ITIH3, CBFA2T2, DMRTB1, SLC25A3P1, DIO1, YIPF1, IFT25, TMEM59, CYB5R5, MRPL37, MIR4781,
LDLRAD1, TCEANC2, LRRC42, MKNK1-AS1, KNCN, CYP4Z1, PDZK1IP1, CYP4Z2P, CYP4B1, CYP4A11, MKNK1, MOB3C, TEX38, EFCAB14-AS1, ATPAF1, NSUN4, FAAH, NASP, TMEM69, LRRC41, AKR1A1, UQCRH, MMACHC, PRDX1, LINC01144,
CCDC163, HPDL, MUTYH, LURAP1, RPS15AP10, CCDC17, TOE1, GPBP1L1, TSPAN1, POMGNT1, KLHL27, TMEM53, MIR5584, KIF2C, SNORD46, SNORD55, BEST4, SNORD38B, SNORD38A, RPS8, DYNLT4, BTBD19, PLK3, UROD, HECTD3,
EIF2B3, DMAP1, DMBX1, RNF11, SLC5A9, WNT16, CPED1, ING3, TSPAN12, LOC100507564, CMYA5, MLST8, MIR4717, MIR3677, MIR940, BRICD5, RNPS1, DNASE1L2, E4F1, ECI1, PGP, DNAJC27, TENT2, ADCY3, MRPL3,
EFR3B, KIAA0825, CREBBP, MIR1301, DTNB, POMC, LOC652276, FLJ42627, ERVK13-1, MIR3178, NTN3, ATP6V0C, AMDHD2, TEDC2, CEMP1, TBC1D24, ABCA17P, CCNF, ABCA3, KCTD5, PDPK1, UQCRHL, SNORD99, SNORA61, SNHG12,
SNORA16A, SNORA44, PI4KAP2, RAB42, RNU11, TRNAU1AP, TAF12, MED18, OPRD1, ATP5IF1, DNAJC8, YTHDF2, RPA2, PPP1R8, XKR8, SCARNA1, STX12, THEMIS2, GMEB1, SESN2, DDI2, SLC25A34, AGMAT, FBLIM1, DNAJC16,
EYA3, CASP9, CELA2B, PLEKHM2, IFI6, FGR, NDC1, SRARP, TMEM174, FOXD1, BTF3, UTP15, ANKRA2, MIR4804, TMEM171, MIR4695, ALDH4A1, TAS1R2, LOC100272216, EMC1, MRTO4, LOC100506730, LRP8, GTF2H2C, GTF2H2C_2,
CTRC, EFHD2, CRHBP, AGGF1, ZBED3, SNORA47, OTP, S100Z, F2R, NCRUPAR, FAM151B, MTRNR2L2, DHFR, ANKRD34B, CYP4A22, LINC00853, EFCAB14, RAD54L, FHAD1, BHMT, BHMT2, DMGDH, MIR5003, JMY, PODN,
ARMH1, PTCH2, OSBPL9, TTC39A, ZYG11B, KLHDC7A, GUSBP3, NBL1, MIR4803, MAP1B, PTCD2, MRPS27, GUSBP15, FAM43B, PLA2G2D, CAMK2N1, MUL1, TRAF7, CASKIN1, RNF186, LINC01141, PLA2G2E, OTUD3, PLA2G2C, PLA2G2F,
UBXN10, VWA5B1, UBE2L3, TMEM82, PRAMEF17, PRAMEF16, NIPAL3, IFNLR1, MIR378F, GRHL3, MYOM3, PNRC2, LOC644936, SRRM1, SPZ1, GALE, LYPLA2, HMGCL, CNR2, FUCA1, PRAMEF20, PRAMEF19, LOC391003, ARHGEF35, SFMBT1,
STIL, PHACTR4, PRSS27, SRRM2-AS1, IL20, PLA2G2A, SPEN-AS1, ZBTB17, SYTL1, CD164L2, LOC644961, TMEM222, RPL21P28, GPR3, DNMT3A, TNPO1, NXNL2, EPB41, FAM76A, TMEM51, RPL11, ELOA, ELOA-AS1, ID3, PITHD1,
PMCHL2, CDCP2, PADI6, PADI4, CARTPT, MCCC2, BDP1, IFFO2, AKR7A2, SLC66A1, RPS23, AKR7A3, AHDC1, ZCCHC9, TMEM51-AS1, ENC1, GCNT4, HEXB, GFM2, NSA2, F2RL2, WDR41, PDE4D, F2RL1, TBCA,
SCAMP1, ANGPTL7, MTOR-AS1, MTOR, SRM, EXOSC10, KLF17, ZFYVE16, NRDC, MICOS10, MICOS10-NBL1, HP1BP3, LDLRAD2, SH2D5, CDA, KIF17, PINK1, RCAN3AS, RCAN3, IL22RA1, STPG1, HNRNPR, ZNF436-AS1, ZNF436, SRSF10,
LOC284632, THBS4, ASAP3, RUNX3, TEX46, MIR4684, C1QA, EPHA8, ZBTB40, MARK4, SSBP3, SDHB, KGD4, CDK7, CCDC125, CENPH, TAF9, CCNB1, SLC30A5, ATP13A2, WNT4, PRSS21, PRSS33, SRRM2, PRSS41,
FLYWCH2, ELOB, ZG16B, PRSS30P, PRSS22, MSH3, LINC00339, POLK, CDC42, SLC9A1, WDTC1, EPS15, TIMP4, SPEN, FCN3, MAP3K6, WASF2, SCARNA18, MIR3977, TMEM167A, MIR4789, ZSCAN10, TNFRSF12A, HCFC1R1, CLDN9,
CLDN6, MMP25, LOC100128770, BICDL2, THOC6, PAQR4, PKMYT1, KREMEN2, FLYWCH1, GREP1, PTAFR, SMPDL3B, E2F2, LSM3, ACTL8, FCHO2, UBR4, MAST2, ATP6AP1L, AKR7L, CLIC4, FAM169A, CELA2A, ZBED3-AS1, MIR4253,
MAD2L2, FBXO2, FBXO6, FBXO44, UBIAD1, TARDBP, MASP2, DISP3, CIROZ, MIR885, ZSWIM5, DAZL, DPH3, OXNAD1, MARVELD2, RAD17, ZNF213, ZNF205-AS1, ZNF205, MIR4632, POC5, RNU6-48P, DDOST, CFAP107, DHRS3,
AADACL4, HTR1D, MTX3, HOMER1, C1QC, EIF4G3, PRAMEF12, LHFPL2, SLC36A3, HMGCR, SNHG3, RCC1, LOC100288069, CD180, MKRN2OS, CROCC, TSEN2, SPATA6, MKRN2, TRNP1, TENT5B, XPC, GAPT, CELA3B, PLK2,
RPL32, SNORA7A, TAMM41, TMEM40, ALPL, XRCC4, IL32, GTF2H2B, SMA4, SERF1A, SERF1B, SMN2, SMN1, MIR3115, KDM1A, BRK1, FANCD2OS, LOC401052, CIDECP1, EMC3, FANCD2, BRPF1, OGG1, CAMK1, TADA3,
ARPC4, CPNE9, CIDEC, PRRT3-AS1, CRELD1, JAGN1, PRRT3, IL17RE, VHL, MIR563, HDAC11, ARHGEF10L, RCC2, PADI3, CAV3, ACOT12, DRAXIN, NPPA, NPPA-AS1, NPPB, KIAA2013, HTR6, CHCHD4, TESK2, SCP2,
FNDC10, MIB2, MIR3714, GHRLOS, GHRL, LINC00852, PLCL2, PDPN, OR1F2P, ZNF200, OR1F1, TIGD7, ZNF263, ZNF75A, LINC00921, RAP1GAP, LOC100506801, OXSM, LINC00692, NGLY1, PLA2G5, TNFRSF1B, AADACL3, TCEA3, MIR429,
MIR200A, MIR200B, DNAJC27-AS1, C1QTNF12, B3GALT6, PADI2, TMEM161B-DT, MIIP, KDF1, LOC646471, MTFR1L, SELENON, PAQR7, AUNIP, LDLRAP1, MIR3917, STMN1, PDIK1L, FAM110D, ZNF593, SLC30A2, TRIM63, CNKSR1, CATSPER4, SH3BGRL3,
CEP85, EXTL1, PAFAH2, FGD5-AS1, MRPS25, NBPF22P, CPTP, TAS1R3, DVL1, INTS11, MXRA8, PUSL1, SCNN1D, ACAP3, TOP2B, MIR4442, MIR4270, METTL6, HAPLN1, SH3BP5-AS1, COL6A4P1, CAPN7, ANKRD28, SSU72, ATAD3A,
TMEM240, PIK3CD-AS1, PIK3CD, MFAP2, CYP4X1, LHFPL4, RPUSD3, IL17RC, MTMR14, USP48, NUP210, RASGRF2, SYF2, RSRP1, AGTRAP, CLCN6, MTHFR, MYO9A, RAD18, SREK1IP1, FGD5P1, SHISAL2B, DFFA, FAAHP1, CORT,
CENPS-CORT, CENPS, PGD, SSUH2, TCEANC, SEC13, HRH1, SLC6A1-AS1, LINC00606, C1orf185, ZNF366, MEFV, OR2C1, MTRNR2L4, ZNF174, ZSCAN32, IFT38, NLRC3, C16orf90, NR1D2, LINC00691, TMCO4, DIMT1, KLHL17, HES4,
PLEKHN1, PERM1, NCMAP, LRRC38, ISG15, TNFRSF18, RNF220, NOC2L, LINC01342, SAMD11, TTLL10, UBE2J2, LRRC3B, SLC2A7, EOMES, GRK5, SNORD138, COX7C, CCNH, VENTXP7, ENO1-AS1, ENO1, CA6, MIR9-2, MIR9-2HG,
MDS2, TNFRSF8, SFN, NUDC, MACO1, SGO1-AS1, SGO1, CD52, UBXN11, HMGN2, MIR1976, RPS6KA1, NR2C2, MAN1C1, NEK11, CAND2, NBPF3, EPM2AIP1, LOC148413, MRPL20, CCNL2, AURKAIP1, VWA1, ANKRD65, TMEM278,
SUSD5, COLQ, HACL1, DCLK3, EAF1, MIR128-2, PDCD6IP, NAA60, ZNF597, ARPC4-TTLL3, TTLL3, CRYBG2, GPR157, MIR34A, SLC2A5, UBP1, LINC00312, LINC00620, PIK3R3, CMC1, PP2D1, CENPK, PPWD1, WNT7A, RGS7BP,
NLN, TRAPPC13, TRIM23, SATB1, CCDC174, TPRXL, RBP7, LZIC, NMNAT1, CTNNBIP1, AP3B1, PLOD1, TATDN2, THUMPD3-AS1, RBSN, SETD5, LINC01023, THRB-AS1, MIR4792, CRSP8P, KIF2A, LOC642366, LRRC70, ISL1, GPD1L,
THAP3, PHF13, LOC100130417, SDF4, TNFRSF4, ANKRD31, ERI3, AZI2, CERT1, DNAJC11, MIR4280, TRABD2B, SSBP2, MFN2, FGD5, TMEM161B, PADI1, CACNA1B, TMEM52, CALML6, PIGV, ZDHHC18, TMEM43, NKIRAS1, NR0B2,
GPATCH3, GPN2, RPL15, GRAMD2B, DHDDS, C5orf63, PRRC1, ATAD3C, TMPPE, NEK10, ATAD3B, SGTB, GNB1, CAPZB, FBXL2, BTD, SH3BP5, EIF1B, ZNF683, LIN28A, HES5, PLCH2, TSLP, STARD4, EPB41L4A-AS1,
SNORA13, SMIM15, EPB41L4A-AS2, SNCAIP-AS3, SNCAIP, OXTR, NREP-AS1, CKMT2, HTR1A, RAB5A, MIR4791, LOC100303749, FAM194C, EPHB2, UBE4B, CASZ1, LOC100505841, LOX, SRFBP1, SLC6A1, LOC100289673, THUMPD3, SKI, FAM3C, FAAP20,
ZNF860, MEF2C, TAS1R1, DYNC1LI1, CMTM6, C1QB, FAM41C, RFTN1, GABRD, CCK, NADK, SLC22A13, TRANK1, OXSR1, PTH1R, PHAX, SPMIP10, PRSS42P, RASA1, UBE2E1, SNORA6, SNORA62, RPSA, CSRNP1, WDR48,
MOBP, ALDH7A1, XIRP1, GORASP1, TTC34, CCR8, MMEL1, TMEM50A, SLC6A6, APRG1, CTXN3, MARCHF3, EDIL3, CRTAP, KAT2B, CCR4, PELO, LUZP1, MIR548AC, RPL14, ST8SIA4, ZNF620, ZNF621, ZNF619, SLC25A46,
CEP120, SNX2, NREP, EFHB, CKMT2-AS1, VAMP3, ACVR2B-AS1, SLC45A1, LOC339862, MIR583, LINC01554, GPR150, SPATA9, RFESD, GLRX, ARSK, RHOBTB3, ERAP1, LIX1, LNPEP, SERINC5, ZNF474, KIF1B, FTMT, HIGD1A,
RIOK2, SKIC3, ERBIN, LOC100133050, RGMB, RGMB-AS1, LOC100289230, FAM170A, STT3B, CNOT10, SLC25A38, ACVR2B, PARP8, KCNH8, CMTM8, CYP8B1, KRABD1, SLC4A7, ENTPD3, PRAMEF10, PRAMEF4, MYD88, MIR26A1, PLCD1, VILL,
SLCO4C1, MIR4689, IGSF21, TMED7, TICAM2, TMED7-TICAM2, CDO1, LINC00992, ATG12, ARL14EPL, MYL3, ARID1A, NECAP2, CCDC112, PGGT1B, TRIM36, PRXL2B, TTC21A, CROCCP3, MIR4251, PRDM16-DT, ACTRT2, RNF180, PRDM6, FEM1C,
GOLGA4, STAC, ITGA2, RER1, PEX10, TMEM232, CAMK4, WDR36, PPIC, MIR551A, ASTN2-AS1, SS18L2, UTS2, PANK4, ZBTB47, NKTR, ACKR2, CHD1, NDUFS4, FST, PCSK1, ERAP2, HSPB3, SNX18, OSBPL10-AS1,
PHF21B, KLHL40, CCDC13-AS1, CCDC13, SREK1, PPIP5K2, MACIR, GIN1, ZSWIM6, FAM174A, LOC100129534, IPO11, NOL9, PLEKHG5, TNFRSF25, HES2, ESPN, MIR4252, POMGNT2, RNF138P1, TRIM71, MLH1, ZNF662, PAM, ESM1,
GZMA, GZMK, DHX29, MCIDAS, CCNO, MIR449C, MIR449B, MIR449A, GPX8, ARHGEF28, MTREX, MIR4417, RPL22, RNF207, ACAA1, DLEC1, GPR153, HES3, SEMA6A, SLCO6A1, AP3S1, LVRN, SZRD1, LOC115110, SNRK-AS1,
SNRK, CX3CR1, CPLANE2, ARHGEF19, LRRFIP2, CSNK1G3, SCN11A, SCN10A, EIF1B-AS1, EPHA2, LINC00693, LYZL4, LMCD1, XCR1, LOC284661, SEC22C, TNFRSF9, TPRG1L, WRAP73, PARK7, PPARG, PDE8B, ERCC8, CAST, TSSK1B,
YTHDC2, SHROOM2, RAF1, DCP2, SLC6A11, NUDT12, ATP2B2, MIR5687, ICMT, ZBTB48, LINC00960, FRG2C, CXCR6, SMIM1, RIMBP2, GFOD3P, EXOG, LINC01134, LINC01346, LINC03122, LRRC47, C1orf174, PLPP1, MIR1324, DFFB,
ABHD5, TMEM201, HSPG2, CDC20B, ZCWPW2, IL31RA, DDX4, ACTBL2, ENTPD3-AS1, MIR581, ANKRD55, PART1, PER3, DEPDC1B, TCAIM, ZNF445, RAD52, ZNF35, ZNF660, ZNF197, MIR99AHG, SDHAP2, EXOSC7, CDCP1, CLEC3B,
KIAA1143, ZNF501, ZNF502, ZKSCAN7, KCNAB2, TNFRSF14, TMEM158, CCR9, LMNB1, FBXO42, MEGF10, LZTFL1, RNF223, H6PD, AGRN, SPSB1, CHD5, KCNH5, DTWD2, IL6ST, PRR16, ELOVL7, LINC00115, VGLL4, CCR1,
ADAMTS6, ERRFI1, MAN2A1, PRDM2, HHATL, GASK1A, BHLHE40, HSD17B4, SNX24, KLHL21, GUCY1A1, CCDC27, GPBP1, MIER3, SETD9, ARPP21, LRRN1, MIR138-1, MIR564, TMEM42, TGM4, KIF15, LIMD1, LIMD1-AS1, LARS2-AS1,
SYN2, ARHGEF16, SLC6A20, SACM1L, HNRNPCL2, CCR3, CCR2, CCR5, CCRL2, MEGF6, ACOT7, BCRP2, SLC1A7, CNTN4-AS2, MIR4790, ALS2CL, EDEM1, PRSS50, LOC100132146, BHLHE40-AS1, CRIPTO, FER, LRRC2, THRB, PRSS46P,
GTF2H2, SLC35E2B, NKAIN2, MMP23B, TRNT1, MAP3K1, TOPAZ1, KCNN2, ZDHHC3, ZNF608, STIMATE-MUSTN1, STIMATE, MUSTN1, NDUFAF2, C1orf159, UBE2E2, VCAN, MORN1, EPB41L4A, STARD4-AS1, CWC27, RTP3, MECOM, LINC01128, TMIE,
ARL8B, SLC22A14, CLEC18C, LOC647859, SLC38A9, CMTM7, CEP104, CFAP74, CRBN, HOMER2, NAALADL2-AS3, VPS13D, EGOT, CLASP2, DDX19B, NQO1, NOB1, MIR1538, NRADDP, CCDC12, XYLB, RERE, RHCE, MMP23A, NPHP4,
LARS2, ITIH4, ITGA1, SMG1P7, EXOSC6, LOC100506083, DDX19A, IL5RA, ST3GAL2, FCSK, MYRIP, VPS4A, TMED6, NIP7, COG8, PDF, NFAT5, TERF2, SNORD111, SNORD111B, COG4, SF3B3, VIPR1, NBEAL2, LTF,
MAST4, KIF9, SLC12A4, DPEP3, CTRL, PSMB10, LCAT, CLSTN1, GADL1, TP73, EMB, ARL15, ANO10, EFNA5, GUCY2GP, IGLL3P, AARS1, POU1F1, CHMP2B, MIR4795, SNTN, CYB5B, CTNNB1, ESRP2, NFATC3,
PSKH1, DPEP2, PLA2G15, MARVELD3, ZNF821, IST1, ATXN1L, SNORA70D, PHLPP2, SNORD71, TAT, PJA2, CAMP, MIR4443, CDC25A, SPINK8, NME6, TREX1, ZNF589, CCDC51, PLXNB1, TMA7, ATRIP, PSMD6, PSMD6-AS2,
DMXL1, PRICKLE2-AS3, PRICKLE2-AS2, LINC00994, PRICKLE2-AS1, MIR140, RAB9BP1, PTPN23, CSPG5, KLHL18, SETD2, HTR1F, IL34, MIR1972-2, MIR1972-1, VGLL3, CHTF8, HAS3, MIR4272, SNTB2, SRGAP3, CHST4, ZNF19, ZNF23, SLC7A6,
DDX28, KIF9-AS1, APC, FBXL17, AP1G1, APEH, MST1, MIR3136, ASB13, RARB, FYCO1, MIR4793, UCN2, SHISA5, IP6K2, WNT5A, C3orf49, THOC7, PRICKLE2, CDC73, CMTR2, ELP6, SETMAR, DALRD3, WDR6,
MIR425, NDUFAF3, MIR191, IMPDH2, P4HTM, ZNF654, C3orf38, CDHR4, UBA3, RNF123, AMIGO3, GMPPB, INKA1, MIR5193, UBA7, MST1R, MON1A, CAMKV, FN3K, FN3KRP, RAB40B, GLB1, SCN5A, MTSS2, GPR62,
RRP9, PCBP4, ACY1, ABHD14A, PARP3, ABHD14B, RPL29, FBLN2, RBM15B, MANF, ABHD14A-ACY1, IQCF5, IQCF1, IQCF2, ARL6IP5, MIR3938, UTP4, ITGA9, ECE1, ACTR8, SELENOK, IQGAP2, C2CD2, LINC00696, SLC7A6OS,
SMPD3, DUS2, SLC25A20, PRKAR2A, POC1A, BSN-DT, BSN, LRTM1, MIR1226, MIR711, COL7A1, UQCRC1, FBXW12, TMF1, SHQ1, TMEM89, SLC26A6, CELSR3, TRAIP, SUMF1, LOC389033, PTPN18, PROK2, GPR27, RAB3C,
MIR4273, PROC, MIR4783, IWS1, LIMS2, GPR17, MYO7B, SAP130, POLR2D, AMMECR1L, SFT2D3, CLEC18A, CRYBB2P1, IP6K1, LMOD3, ZNF750, RBM5-AS1, RBM5, NAA80, HYAL3, IFRD2, GNAI2, LSMEM2, SEMA3B, CGGBP1,
KBTBD8, DCAF1, GRM2, IQCF6, IQCF4P, IQCF3, TASOR, QARS, CIMIP7, MIRLET7G, ALAS1, TWF2, TLR9, PPM1M, CEP15, DENND6A, ARHGEF3-AS1, ASB14, ARF4, FEZF2, VAC14-AS1, IL17RB, PDHB, ELL2, REEP5,
TANGO6, ARIH2OS, KCTD6, POTEH, ACOX2, FAM107A, RPP14, DUSP7, ARIH2, ESRG, APPL1, DHODH, CACNA2D3-AS1, SYNPR-AS1, DHX30, SLC24A3, COL18A1, GXYLT2, PFKFB4, IMP4, VMA22, ERC2-IT1, RAB6C, LOC400736, POTEE,
GPR148, LINC00870, CYP27C1, MIR5688, UGGT1, HS6ST1, WDR33, SPATA21, WDR45B, SLC38A3, GNAT1, SEMA3F, TGFBR2, HSF2BP, TUSC2, HYAL2, ZMYND10, NPRL2, CYB561D2, TMEM115, IHO1, RASSF1, NICN1, MST1L, AMT,
TCTA, GPX1, USP19, CCDC71, LAMB2, LAMB2P1, KLHDC8B, ZFP90, RFT1, PDE12, QRICH1, SLMAP, PTPRG-AS1, RAD54L2, PRKCD, PXK, GLIS1, COMMD10, RFX3, DCP1A, PKD1L3, PMFBP1, LOC440910, RAB6D, SMARCC1,
LINC01120, DNASE1L3, NCKIPSD, SNORD19, SNORD69, SNORD19B, RAB6C-AS1, NEK4, SPCS1, FAM168B, PLEKHB2, AMER3, WWP2, PIK3R1, ERCC3, MAP3K2, DAG1, C3orf62, MIR4271, TBCD, C3orf18, HEMK1, HYAL1, CADM2-AS2, TEX264,
MIR4787, PDXDC2P-NPIPB14P, LOC401010, HESX1, MIR135A1, GLYCTK, RBM6, DNAH12, ABHD6, LMCD1-AS1, RIN3, CHDH, PRMT7, KAZN, MAGI1-AS1, FAR2P2, LINC00698, FAM3D, SEMA3G, TNNC1, VAC14, EBLN2, ITIH1, GLT8D1, GNL3,
SMPD4, NT5DC2, UQCC5, ARHGEF4, NISCH, PRAMEF14, PRAMEF15, PRAMEF9, STAB1, CDH3, CISH, MST1P2, MIR1284, EIF4E3, USP4, WDR82, SPATA12, PRKCZ, ADAMTS9-AS2, SRP19, TXNL4B, RYBP, CCDC74B, MED15P9, CFAP20DC,
EOGT, ATXN7, CDH1, CDK11A, CDK11B, MAPKAPK3, GYPC, FAM131C, TNFAIP8, DNAH1, IRAK2, SLC25A26, TUBA3D, MIR4784, PPP4R2, IQSEC1, TKT, CACNA2D2, IL17RD, BAP1
